# Fortovase

Organism: Homo sapiens
Source: DSigDB
Evidence: text mining of abstracts

Genes named with it (10):
- ABCC2 (ATP binding cassette subfamily C member 2): PMID 21138349, 20238377, 22498895, 24399676, 24399676, 20817741
- ABCC3 (ATP binding cassette subfamily C member 3): PMID 22136805, 22104402, 21104925, 20950334, 21838705, 20817741
- ABCG2 (ATP binding cassette subfamily G member 2 (JR blood group)): PMID 20950334, 21170266, 21838705, 20237075, 20817741, 20015290
- CD4 (CD4 molecule): PMID 22664974, 20352287, 21486721, 22983722, 20636275, 20097936
- CDT1 (chromatin licensing and DNA replication factor 1): PMID 20656025, 23266764, 19864617, 23748001, 20528098, 21138349
- CYGB (cytoglobin): PMID 20847136, 24212380, 20936048, 21600016, 22139684, 22550269
- CYP2C8 (cytochrome P450 family 2 subfamily C member 8): PMID 20936048, 20565450, 23503447, 20169036, 20169036
- HLP (hyperkeratosis lenticularis perstans): PMID 19864617, 20930421, 23835512, 20936048, 20933082, 21571053
- NFKBIL1 (NFKB inhibitor like 1): PMID 23440887, 23381882, 20102298, 20102298, 22498895, 22498895
- PR@: PMID 24966525, 21150558, 20197013, 22404139, 21446746, 21142921
